GO term: nicotinamide nucleotide metabolic process
Species: Caenorhabditis elegans
Database: Gene Ontology annotations
Description: The chemical reactions and pathways involving nicotinamide nucleotides, any nucleotide that contains combined nicotinamide.
Identifier: GO:0046496
Synonyms: nicotinamide nucleotide metabolism
Parent terms: is a nucleotide metabolic process; is a pyridine-containing compound metabolic process
Child terms with annotated genes: glycolytic process (19); NADP+ metabolic process (11); nicotinamide nucleotide biosynthetic process (10); NAD+ metabolic process (19)
Aspect: biological process
Evidence codes: IEA electronic annotation

Genes annotated directly (1):
- R107.2 (ATP-dependent (S)-NAD(P)H-hydrate dehydratase): involved in, IEA

Further genes annotated to more specific terms (47):
- aldo-1 (Fructose-bisphosphate aldolase 1)
- aldo-2 (Fructose-bisphosphate aldolase 2)
- C50D2.7 (putative ADP-dependent glucokinase)
- enol-1 (Enolase)
- F08F8.7 (Ribulose-phosphate 3-epimerase)
- F17C8.9 (Aspartate dehydrogenase domain-containing protein)
- gpd-1 (Glyceraldehyde-3-phosphate dehydrogenase 1)
- gpd-2 (Glyceraldehyde-3-phosphate dehydrogenase 2)
- gpd-3 (Glyceraldehyde-3-phosphate dehydrogenase 3)
- gpd-4 (Glyceraldehyde-3-phosphate dehydrogenase 4)
- gpdh-3 (putative glycerol-3-phosphate dehydrogenase, mitochondrial)
- gpi-1 (Glucose-6-phosphate isomerase)
- gspd-1 (Glucose-6-phosphate 1-dehydrogenase)
- haao-1 (3-hydroxyanthranilate 3,4-dioxygenase)
- hxk-1 (Phosphotransferase)
- hxk-2 (Phosphotransferase)
- hxk-3 (Phosphotransferase)
- idh-1 (Isocitrate dehydrogenase)
- idh-2 (Isocitrate dehydrogenase)
- ipgm-1 (2,3-bisphosphoglycerate-independent phosphoglycerate mutase)
- K02F3.2 (putative calcium-binding mitochondrial carrier K02F3.2)
- kmo-1 (Kynurenine 3-monooxygenase)
- kynu-1 (Kynureninase)
- mdh-1 (Malate dehydrogenase, cytoplasmic)
- nadk-1 (NAD(+) kinase)
- nadk-2 (NAD kinase 2, mitochondrial)
- ndx-9 (NAD(+) diphosphatase;NAD-capped RNA hydrolase ndx-9)
- nmat-1 (Nicotinamide-nucleotide adenylyltransferase)
- nmat-2 (Nicotinamide/nicotinic acid mononucleotide adenylyltransferase 2)
- nnt-1 (NAD(P) transhydrogenase, mitochondrial)
- nprt-1 (Nicotinate phosphoribosyltransferase)
- pfk-1.1 (ATP-dependent 6-phosphofructokinase 1)
- pfk-1.2 (ATP-dependent 6-phosphofructokinase 2)
- pgk-1 (putative phosphoglycerate kinase)
- pnp-1 (Purine nucleoside phosphorylase)
- pyk-1 (Pyruvate kinase)
- pyk-2 (Pyruvate kinase)
- qns-1 (Glutamine-dependent NAD(+) synthetase;NAD/GMP synthase domain-containing protein)
- rpia-1 (Probable-ribose 5-phosphate isomerase)
- slc-25A18.1 (Mitochondrial glutamate carrier 1)
- slc-25A18.2 (SLC (SoLute Carrier) homolog)
- T25B9.9 (6-phosphogluconate dehydrogenase, decarboxylating)
- tald-1 (Transaldolase)
- tir-1 (ADP-ribosyl cyclase/cyclic ADP-ribose hydrolase;NAD(+) hydrolase tir-1;Sterile alpha and TIR motif-containing protein 1)
- tpi-1 (Triosephosphate isomerase)
- Y50E8A.6 (Glycerol-3-phosphate dehydrogenase)
- Y57G11C.3 (Putative 6-phosphogluconolactonase)
